modulation of excitatory postsynaptic potential
Sus scrofa, Gene Ontology annotations

Any process that modulates the frequency, rate or extent of excitatory postsynaptic potential (EPSP). EPSP is a process that leads to a temporary increase in postsynaptic potential due to the flow of positively charged ions into the postsynaptic cell. The flow of ions that causes an EPSP is an excitatory postsynaptic current (EPSC) and makes it easier for the neuron to fire an action potential.

Identifier: GO:0098815
Parent terms: is a regulation of signal transduction; is a regulation of nervous system process; is a regulation of membrane potential; is a modulation of chemical synaptic transmission
Regulates: regulates excitatory postsynaptic potential
Child terms with annotated genes: regulation of mini excitatory postsynaptic potential (1); negative regulation of excitatory postsynaptic potential (2); positive regulation of excitatory postsynaptic potential (6)
Aspect: biological process
Evidence codes: IEA electronic annotation

Genes annotated directly: involved in, IEA (4):
APP, CHRNA7, MAPK8IP2, TMEM108

Further genes annotated to more specific terms (7):
CUX2, ADRB2, SHANK1, TMEM25, LRRK2, NLGN1, WNT7A
